Organism: Mus musculus
Source: miEAA, GO Annotations indirect mature

microRNAs (62):
- mmu-let-7b-5p
- mmu-miR-1192
- mmu-miR-124-3p
- mmu-miR-125b-2-3p
- mmu-miR-129-1-3p
- mmu-miR-129-2-3p
- mmu-miR-129-5p
- mmu-miR-133a-3p
- mmu-miR-136-5p
- mmu-miR-143-5p
- mmu-miR-149-5p
- mmu-miR-155-5p
- mmu-miR-15a-5p
- mmu-miR-17-5p
- mmu-miR-181a-5p
- mmu-miR-199a-5p
- mmu-miR-1a-3p
- mmu-miR-205-5p
- mmu-miR-223-3p
- mmu-miR-224-5p
- mmu-miR-24-3p
- mmu-miR-26a-5p
- mmu-miR-297a-5p
- mmu-miR-301b-3p
- mmu-miR-30e-5p
- mmu-miR-324-3p
- mmu-miR-329-3p
- mmu-miR-330-5p
- mmu-miR-340-5p
- mmu-miR-344-3p
- mmu-miR-3472
- mmu-miR-34a-5p
- mmu-miR-34b-5p
- mmu-miR-362-3p
- mmu-miR-362-5p
- mmu-miR-425-5p
- mmu-miR-466d-5p
- mmu-miR-466f-3p
- mmu-miR-466h-5p
- mmu-miR-466i-3p
- mmu-miR-466i-5p
- mmu-miR-466j
- mmu-miR-466k
- mmu-miR-466l-3p
- mmu-miR-466l-5p
- mmu-miR-466m-3p
- mmu-miR-466m-5p
- mmu-miR-466n-5p
- mmu-miR-466o-3p
- mmu-miR-466q
- mmu-miR-467f
- mmu-miR-495-3p
- mmu-miR-5110
- mmu-miR-541-5p
- mmu-miR-669c-3p
- mmu-miR-669f-3p
- mmu-miR-669m-5p
- mmu-miR-709
- mmu-miR-758-3p
- mmu-miR-7b-5p
- mmu-miR-877-5p
- mmu-miR-9-5p

microRNA set: establishment or maintenance of cell polarity (GO:0007163)
